Organism: Homo sapiens
Source: Harmonizome dataset ENCODE Histone Modification Site Profiles
Set type: histone modification site profile
Association: gene-histone modification site profile associations by modification of histone near gene in cell line
Measurement: histone DNA-binding by ChIP-seq

Genes (2677):
ECEL1, ZFTA, SNORA6, TSPYL2, LY6E-DT, R3HCC1, DIAPH1, UQCRFS1, UBTD1, SNORA3A, CARMN, KCNS3, BAG1, RPS6KA4, CDKN2AIP, SNORD25, FHL3, MAST2, MGC12916, INO80D, LOC100288846, USP49, FNTA, SNORA33, SNRPF,
MIR939, ZNRF1, TLX3, AJM1, PITPNM3, SPDYA, FOSB, SLC27A3, ZFYVE16, CYP51A1, MIR4265, ZNF282, CLEC16A, FOXD3, SMURF2, TIPARP-AS1, SPPL3, LPIN1, SNORD76, COPS9, PRDM10-DT, NSMF, CINP, NUAK2, UBALD1,
SEM1, AGBL5, JKAMP, SSTR2, CLASRP, VAMP3, SLF2, PHAF1, PAX6-AS1, MGAT2, CIRBP, GOLGA7, LHX3, PAPOLG, THAP7-AS1, RGMA, PIP4K2B, LOC730101, ASPHD1, SQSTM1, AKT2, LINC00092, CUL1, GDF7, TMEM41B,
ANKRD12, CRBN, BSDC1, DSE, HINFP, GOSR2, RHOC, SLC7A14, SUZ12, INSYN2A, SLC25A22, AKTIP, LYSET, PCDH20, ZBED11, COPS3, RPL21, HPD, LRPPRC, DNAAF19, VPS29, ATP5PD, PCDH1, PPAN-P2RY11, PFDN2,
SNORD58B, FLT1, ATF1, GBA2, PPM1B, MTRR, SEC62, SNORA29, RAB18, TXNDC5, CLMB, PLXNA4, CDH22, CCDC92, DUSP6, PI4KA, H2BC26, EVI5, ABHD17A, DLX1, POLR1A, ATPAF2, MIR3178, PTCD1, PET100,
CYB5R3, MRPL41, YIPF2, FOXA1, APEX1, RTBDN, XXYLT1, TLCD1, SERPINE1, ZACN, CST3, FSCN1, BAG5, PDZD8, TMEM9B, MGC15885, VAMP1, SRP19, PDXDC1, RNF31, SMARCA4, NOTCH1, RSL24D1, MAP2K7, EPB41L4B,
CLCN6, DIO3, STUB1, GPR21, PINX1, STMN3, GABPB1, POLR1D, MOAP1, BRAP, PSMD3, INKA1, SMU1, NEUROG3, PRPF38B, SIVA1, CCNC, MIR1322, TMSB10, CSNK1G2, FAM131A, TFAP2C, HS3ST6, CEBPB, MPHOSPH8,
DDOST, MIR10A, NPPC, OTUB1, NIT1, ELAVL3, CHMP5, IRF7, C1QTNF5, SNORA17A, H2BC21, FBXL14, WDR33, APRT, CLSTN1, ARHGAP27P1, ACTA1, ULBP1, PODXL, CDC73, SNAP29, DCP1A, RAB11FIP3, SNORA11, CRIP3,
CSPP1, CDC16, ZNF664-RFLNA, ANAPC2, SORCS2, H2AZ2, POU2F2, MIR214, CATSPER2P1, SMARCB1, NOA1, KYAT1, ISLR2, MIR4799, CA5B, ADCY7, MXD4, ITPRIPL2, C14orf119, CCT2, CGN, NDE1, EIF3G, TAOK2, SYP,
SNORD79, LOC100128164, NDUFS5, SNORD55, CEBPZ, SYT6, SSR4, SUPV3L1, INSM2, MIR658, TRIR, CCDC117, ARHGAP5-AS1, ADCY5, PSMD13, XRN1, SNORD34, ANKRD27, UBE2J2, SEC24A, TFRC, MIR548AN, TMEM260, PAN3-AS1, LOC100129034,
ABCA15P, PPP1CA, CRKL, RAB21, SLC52A2, LTB4R2, PREB, MAPK9, VCPIP1, MANBA, SARS1, ITGA9, ATP5F1D, RXFP3, TENT5A, ADCK5, CASP2, NFKBIA, ZBTB18, RBBP6, CHAT, SFRP5, SRSF4, DENND1A, IHH,
SAMM50, MIR4658, USP20, TAS2R30, UBA6, RAB5B, RBBP8NL, CABP1, TFG, KCNH3, LY6E, ELOA, ATP13A1, BMP8A, MIR942, LTC4S, RTL9, TWF2, SNORD83A, ADAM8, PRKAR1B, PPP4C, CSTF2T, DNHD1, ARHGAP35,
ARAF, TTL, SNORA24, ABCB6, STAT3, SNORD24, PPP2R5D, PCMT1, MED8, KDM4B, TSPAN4, SFXN3, MTERF2, BASP1-AS1, PSMC5, AKR1B1, PGP, EIF3K, TOX4, SNORA7B, TOP2B, MSX2, MPST, YY1AP1, SLC18A3,
SEC61B, ROBO3, MIR4523, ETNK2, CAPN1, PARD3B, METTL25B, INTS1, CBLN3, KHSRP, B3GALT4, UTP18, PPP6C, C1QBP, SNAI1, GBX2, LGR6, SNORD58A, SRP9, METTL9, DUSP8, CNTN2, LAP3, STAT6, UBR2,
DNAAF2, RANBP3L, FOXK2, ORMDL1, CIC, SARAF, ECI2, FKBP10, TMED7, RPS16, HBQ1, EML1, COA8, TBC1D20, MIR7-3, MIR4319, ZNF213, SNORD5, IRF1, NDUFB9, CFL1P1, RPL19, MIR1538, PEDS1-UBE2V1, RWDD1,
GALNT18, CPSF1, FBXL6, ZNF17, PMAIP1, FAM222A, PLA2G3, SNORD36A, DHX9, SSB, CLDN3, C8G, NOL7, SAFB2, SERPINE3, LDHB, DCAF12, HSPA4, SNORD80, KTI12, LOXL3, MIR4321, NRAP, LOC646862, MIR4762,
LIG1, GPHN, RPS2, SNORD86, BORCS6, TBCA, RSPRY1, CPNE3, LTBR, ZNHIT6, ITPRID2, MIR3671, XKR7, SLC6A3, DDX47, SMCR5, NUCLEOLIN, IRF4, PRDM13, C15orf40, SEC23A, MIR4667, MIR4674, MIR9-1HG, SCN5A,
DNAJC8, ZNF664, JPH3, GOLGA7B, RBL2, RPL21P28, PCBP1-AS1, IL4R, CSPG5, MDM2, ALG12, REEP4, CSAD, RP1L1, SNHG6, CELSR1, DDN, SMPD3, HLA-E, HARS2, MIR611, EEF2K, PIAS4, RIMS2, CYP3A5,
ZNF276, ATOX1, MIER2, RPL39, DVL2, CCDC142, DIP2B, CXCL14, MIR4311, CPSF4, TFAP2A, PRTG, AFAP1, NEUROD1, BIN3, TBC1D3F, ADCYAP1, CLHC1, TBC1D14, SUSD3, AIF1L, TRIB3, SGSM2, KLF4, NKIRAS1,
PSMD12, AP3D1, TNFRSF13C, TOMM70, BDNF-AS, SNRPA1, SLC27A5, RAB35, SART3, MIR4467, MAVS, SLC9A3-OT1, MIR324, NKRF, CLK4, MIR27A, ZNF746, KHNYN, PLEKHM2, MAGT1, SIM2, ANXA6, P3H4, MIR4754, TNRC6C,
CRAMP1, PLPP5, OTUD5, PCSK7, CEP104, MIR4678, MIR203A, GGA3, FAM120AOS, TTLL9, UQCRC2, REPIN1, MRPL32, NT5DC3, MIR623, ECEL1P2, NME4, API5, TARDBP, MFNG, TMEM185B, UBE3B, TIMM10B, BARHL1, RRM2,
PCGF2, TBX2, CDH5, EHMT1, MIR148B, ASMT, DDX55, RUFY2, MIR4273, ESYT1, EBNA1BP2, HES7, MFSD11, SLC7A5P2, UNC5B, SFT2D2, BATF, LHFPL5, GSE1, UQCR10, PIN1, MLH1, U2AF1, CFL1, MAF1,
ZFYVE27, SMARCD2, GCC1, ZNF34, LOC100506023, TACR1, SRD5A1, ZNF587, HPCAL4, QSOX1, KCNN3, SERINC3, SNORD99, SNORD19, LSG1, CCDC89, LRIG2, LYN, SDAD1, NDUFA6, EXOSC4, SNORD102, MIR193B, GAS1, SNORA37,
SNX16, SNORD28, HMGN1, PITHD1, EPN3, KLHL11, LFNG, APH1A, ZNF324, LOC285484, TMEM201, ST6GALNAC6, DYNC1H1, NALF1, HSP90AB4P, RDH10, PRRT2, MED13, LINC01587, MAGOH, DRC3, ANK1, MAFG-AS1, MAFG, ABLIM2,
GAD1, PCIF1, LTO1, RPL22L1, DPP7, RFLNA, SLC35G2, ZDHHC8BP, COA4, TBP, RPL18A, TOMM40, MIR4434, WDR26, ZCCHC17, CRIPT, RAB2B, MEGF11, SIRT3, LOC440461, TAL1, PRRT4, UBALD2, RGS9BP, PGAP2,
SNORD42B, MIR20A, UTP3, SRGAP3, IER5L, SLC6A7, PSMD9, GYG1, MRM3, CLDN5, DTX4, DUT, LRRC8A, TMEM95, CAMKV, MIR4784, MRTO4, RPS8, MLLT11, NTN3, ATP8B2, ZNF543, RPS20, MEF2B, DNAJB2,
TTC22, CENPT, CTSZ, ZNF576, GSX1, MRPS5, CNP, SLC6A5, UNC119B, MIR4649, SNX1, SNORA57, METTL14, USP39, NOTCH2NLA, CCNJL, ATXN3, PSMB1, MRTFA, MUS81, SNORD29, MIR3609, CREB3, FUS, GIPC1,
CDK19, ZNF44, LTBP2, SLC6A8, GID4, ECI1, RSPH6A, NAA60, ZNF410, KRT72, SNORD37, CALCOCO1, POLG, KNTC1, TSACC, HIVEP1, ZBED6, CDK16, BCL7B, SLC26A10P, SLC35D3, CNDP2, TWIST1, CHPF, CRELD2,
CHST1, TNNT3, USF1, RAF1, USP37, HSPA6, AMBRA1, SPEN, LOC100129917, KDM4A, TBCC, MIR1224, PADI3, SNHG9, GCLM, TADA2B, PHTF2, SNHG12, TMEM135, ABTB1, RPS11, CDKN1B, PRKG1, TLX2, R3HDM1,
RBCK1, ANKFY1, PDCD11, ZFTRAF1, EIF2B5, TTC21B, RSF1, SNORA3B, LINC00479, HSD3B7, BSX, ABCA7, SLC39A6, PACS1, RAB12, SNORD54, SNORD46, SPATS1, FBXL3, NTN1, NUDT16L1, MAPK7, DCUN1D5, SF1, H2BC5,
PPP1R12B, LOC100129931, UBQLN1, SNORD77, PGD, TATDN2, CIAO2B, NEFH, TSC22D3, GCAT, UBA2, AGAP11, C15orf61, TRAF3IP2-AS1, MIR4745, UBE2B, GADD45B, OSGEP, MIR665, SHOX2, NAGLU, EDEM3, SPCS2, MYNN, MAP1LC3B,
NHERF2, TOR1AIP1, CDT1, FBXL20, RAB40C, NMNAT2, ISY1-RAB43, SRP72, PPP1R14B, SLC25A29, HOXD13, NAA30, RUVBL2, SNORA9, GPATCH11, LOC100289230, ZNF141, CRABP1, PITPNC1, CDK12, TECPR2, TRAPPC5, VDAC3, DCAF6, SLC39A9,
OPRD1, PIP4P1, RIN1, ANKS6, SPOCK2, ZNF580, KCNH4, PDZD7, NKX6-3, PRSS48, SQLE, MTF2, PDIA3, H1-0, SLC35D2, PRKDC, VGLL2, EMC1, GTPBP4, CCDC51, GHITM, ID3, SIRT7, CASK, DUSP1,
ATAD1, MAPDA, TBC1D17, SMG5, ASIC1, P4HB, TXNDC17, DMRTA2, TMEM132E-DT, RAB13, TMSB4X, ANKRD54, NDUFB10, WDR37, KCNIP1, LRRC58, CCDC177, CCT5, MIR3170, TM7SF2, SNORD26, NPLOC4, SNORA66, LOC100128176, LOC100289511,
MIR3193, DLG5, RBBP7, CRY1, IDI1, MTFR1L, TAOK3, SHBG, SF3B4, SYNGR2, MMP24, EED, RET, FGF4, MICOS10, PIKFYVE, TICAM2, VTCN1, PRDM10, MIR4442, PCDH8, RUSC1, MIR191, ARSJ, USP38,
DDX1, NANOS1, CCT8, CD164, NOTCH3, POLR2M, JSRP1, MIR1282, IGLL5, PIGF, PFKFB3, TNFAIP3, DOT1L, DDAH2, TRIM11, PPP2R1A, PA2G4, LOC100132215, CDC37, PAX6, DAB2IP, CFAP184, COQ4, SNORD32A, EGR1,
MIR24-2, CSRNP2, DROSHA, MINPP1, UBE2S, NASP, FGF9, RNF152, MIR4639, PAN3, ZNF160, COX7B, SNORA27, SYDE2, COL20A1, ZNF263, SNORA18, SNORD66, AUP1, FEZ2, DCUN1D2, AHSA1, RTF1, SH3GLB2, NRARP,
XKR8, ZNF776, TMED7-TICAM2, SKP1, DDIT4, CDK4, ZNF395, PTGES3, VIPAS39, WDR97, DNER, CCDC6, SUN1, KDM4C, NOP58, LOC646626, TP53RK, UTP6, CYB5R4, HIGD1A, MIR624, PI4KB, ENO2, CNIH1, MIR4657,
TTBK2, MECR, LRRC71, TMED9, LRRTM2, EIF1AD, DENND10, LUC7L, POLR3H, BCL2, SNORD60, POU5F1P4, CAMK2G, HLA-DPB2, CLN6, AIFM2, ITGA7, UBN1, MIR484, MYG1, IDH3G, EGR3, SNORD104, ZNF740, MIR4635,
ERH, LINC00112, ZC3H10, ISY1, MIR301A, PAQR6, PEX16, HEATR3, MIR298, RPS26, MOCS3, PDE12, HR, SNORA16A, COL15A1, IGF2BP1, NSUN2, DLL4, SP9, HNRNPF, C1orf52, SLC35A2, EPB41L2, ABITRAM, ZNF597,
RNF39, KDM2A, CTCF, GLUL, RABEP1, GTF2A2, DUS2, RPL27, MEIS3, ARHGEF16, PVALEF, GZF1, LNX2, EIF4E2, RRAGA, C9orf163, DBI, ZDHHC22, BANF1, TRAPPC1, RAB11B, EHBP1L1, TNFRSF12A, ID1, DNLZ,
CFAP57, TRIP6, GABPB1-IT1, OCA2, MIR337, MIR1292, PSMA7, KLHDC8B, ZNF180, PLCD1, EDC4, HABP4, SCT, TIMM50, CKB, ZKSCAN1, BZW2, SHANK3, H2AC19, BRWD1, SNORD52, GAPVD1, ZNF48, SOCS4, FSTL4,
CALR, ROPN1L, MFF, PNRC2, LRP10, SARDH, APAF1, BLOC1S4, SNORA17B, NOP9, HDGFL3, MYCBP2, TTC17, GPR6, ISG20L2, SNRNP48, RANBP17, IDS, P3H3, SUMF2, MAP2K2, ASL, PPP2R1B, SNORA72, ESAM,
ELP2, MIR1304, NR2E3, CNOT4, FBXL12, SZT2, WNT5B, SMIM12, EXOC3-AS1, VTI1B, DLX4, UBR3, CHST7, VPS35, NUP153, RTN4RL2, NCLN, PPP1R3D, FGFR1, GEM, VCL, FST, LDLRAD4, SNORD67, IRF9,
MYO9B, FBXO5, LOC283731, WDTC1, MRFAP1, PCYT2, WNT10A, MBTD1, MIR1248, COLQ, ARFIP1, FASTKD3, RASSF1, MIR4530, ZFAS1, DUS1L, CHD4, CFAP20, NR2F6, SOX15, LIME1, SPRTN, CARMIL2, RPL8, NRF1,
NXPH3, METTL22, TAF3, RPS3A, C8orf33, KLHL36, AFF4, ZNF718, CKAP4, FOXJ2, SNRNP70, NAA20, GRN, SARS2, CENPB, TMCO5A, HCFC1R1, SEC14L5, USP36, EIF3L, UBL5, PRDM12, HTRA2, SCD5, FBXW5,
CHGA, CASTOR1, WDHD1, TIMM29, SNORA4, PLD6, MELTF, FHIP2B, SNORD100, PYGO2, RIC8A, MIR3187, MAPRE1, PSMC4, TBC1D8, MIR3648-1, S100A6, TTC39A, REV3L, SAFB, HNRNPA3, ELP1, SNORD111B, CEP95, WBP2,
MIR641, MIR18A, MIR296, HMGN2, MIR375, MICOS10-NBL1, TUBB2A, SESN2, OTOF, ATP5F1B, SNORA13, ITPR3, TWNK, PSME3IP1, TUFM, CETP, SNORA78, CITED2, SNORD105, CELSR2, LOC100505622, P2RX6P, TMEM116, CCDC71, SNORD21,
MIR199A1, LAPTM5, EPM2AIP1, NOM1, FLYWCH1, GIGYF1, SCGB1C1, HSPA5, PSMD7, SPATA2, KCNH2, ZBTB26, MIR425, LOC100506548, UBOX5, TYW2, STX4, BRF1, RFNG, PER1, KPNA2, SLC25A17, EID1, GNAT1, CFAP119,
COL6A4P1, NOL10, FGFRL1, CTSL, RPL17, MZT2A, SNORD87, PRDX6, NPC2, ZNF592, BPIFB6, ACAP2, DCAF7, FOSL1, RPS21, LOC100192426, RAPGEF2, SELENOT, AMDHD2, FBXO31, PDAP1, SNORD88B, SNORA50C, DENND10P1, LRRC3C,
PRSS56, THOC6, TAMALIN, DDX39B, SNORD38B, DPP9, SAP30L, PJVK, DOLPP1, FAM163B, PPIA, ENSA, CNNM3, ELAVL1, LRFN3, SACK1F, DPM1, C17orf100, WNT1, ATP2B1, SCARNA2, EHD4, SYT5, IDE, KDSR,
LRRC37B, LOC100652768, RTL8C, DISP3, ENOSF1, CDC5L, GNL3, COQ10B, AURKAIP1, PTEN, TXNDC11, SNORD81, WTIP, KCTD10, IRS1, LOXL2, ABRAXAS2, MLF2, WDR6, KLC1, SOX17, LOC150776, CLPX, B4GALNT4, SMG1,
CPLX1, TIGD1, NR1D1, ATP5MK, CATSPERD, SNHG5, HCFC2, SLC9D1, KCTD11, SNRK, USP8, PIAS3, VPS53, HACL2, CCT4, RPS6, FBXO41, GDAP2, TRAFD1, NADK2, CCND2, CCDC157, YY1, COPRS, MIR23A,
SNX19, TRRAP, KCNJ4, CNOT12, SEC16A, ALS2CL, TOM1L2, TMEM263, TRUB2, CEP57L1, KDM6B, CAPN15, CWC25, AKAP17A, MIR601, EIF4A3, ZNF12, ITGA6, ZNF252P-AS1, PPP1R12C, KLF11, RIOX1, GFUS, NEUROG2, UVRAG,
TOR2A, MRPL10, TCHP, SNORD72, CRLS1, MED21, MIR17, TTLL10, HADHA, TRIM25, MIR3615, OPRL1, LRRC4, MIR1247, MGAT4A, ACTR10, GRSF1, IGF2, EBLN2, PIGY, SESN1, IRX4, SLC27A1, RNF138P1, FASTKD5,
HARS1, STK36, SNORD35A, SPRING1, MIR19A, DFFB, RGS19, LINC00273, MIR5047, IFT38, DBX1, LINC03042, FLJ42393, GYS1, PBRM1, PHRF1, CYTH2, STX5, C2CD4C, LMF1, FOS, IGDCC3, SLC24A4, PRLHR, HHATL,
DGCR5, RPL30, ZSWIM7, RPL38, ZNF212, XPO5, SIGMAR1, MED30, MSH3, LNP1, WTAP, MRPS25, HECW1, DDA1, ARHGAP5, GAL, PSMC6, ADSL, ZHX3, TEAD3, AKT1S1, SEZ6L2, MYO18A, ABHD2, RPS13,
HTR6, RPP14, MAP1S, PMPCB, KAT7, PRO0611, POU4F1, HDAC10, WDR53, SNORD36B, PLEKHJ1, BCCIP, PRPF18, MYPOP, CNNM1, TAF7, TELO2, MIR770, DLL1, RAD9A, RPS5, CNGA3, MIR4747, FLCN, ATP5MG,
CRK, SCAND1, SNORD65, HDHD5-AS1, HECTD3, ILF2, MMP15, ERICH1, HSPB1, TNS1, ANKMY1, UBTD2, LRP5L, FAF2, TMEM79, SOD1, TRIM17, ZNF148, MAPK8IP1, SEC61A1, C1QA, FN3KRP, SNHG8, PLXNB3, PAG1,
ISCU, TMEM234, SNORD49A, C2CD2L, ZCCHC14, TMEM258, MED31, SNORD69, DRAP1, FBXO45, NICOL1, SNORD78, CMTM6, NLK, SLC60A1, NEK7, RBM22, WNT3A, MAP3K7, METTL26, PDCD5, HOXA4, RERG, C8orf44-SGK3, RPL5,
SOCS3, PNN, PLP2, SNORD10, HOTTIP, NDUFAF7, CSKMT, VPS18, HADHB, MIR22, VEGFB, TMEM150A, PIM1, ITIH4, UNC119, FARP1, NDUFA10, ZNF595, ATPSCKMT, PAIP2, TMEM255B, SOWAHB, CBLL1, MIR3687-1, SUGT1,
RELA, MPC2, ROCK1P1, PLPPR2, RAB3A, KISS1, SRRM1, TST, NFKB2, RPL26, HOXA13, KHDC4, PGLYRP1, UBB, SUCLG1, GATA4, FBXO9, RNFT2, ISYNA1, SNORD19B, INPP5K, HERC1, SNORA51, CIMAP1C, SNORD44,
PSMG1, PPP1R8, ACAP3, MIR3120, ACIN1, ZMAT5, EIF3D, PSMB4, NPAS1, RAD9B, YIPF5, DENND11, OSBP2, SCARNA18, UBE2D2, CHERP, GATAD2B, PDIA6, MTPN, ING5, ELF3, MIR545, SEC61A2, FZD7, LOC100129361,
CSNK1G2-AS1, SSH1, GLIS2, MNX1, SLC1A2, LOC646471, TCAF1, GNPNAT1, MIR1469, SNORD45B, CORO6, LOC100507564, URGCP-MRPS24, C11orf24, SNRNP27, C1QL4, CEACAM1, DDX51, EBF4, KLHDC8A, SLC30A1, NFRKB, RNF40, SRFBP1, COL5A3,
A1BG-AS1, H2AC20, SNAPC2, CBARP, ATP6V1G1, MYL3, NDUFAB1, LOC493754, ITPRIP, SNORD4B, PACS2, RTL8A, SRPK2, DGKH, DOP1B, LMNB2, SF3A1, MTREX, POU4F3, MARCKS, NSMCE3, EDN2, CLDN9, TMX1, SAT2,
INPP5E, MSI1, PRG3, ANKRD42, ATG4B, RPL14, SNORD38A, CILK1, AMZ1, TMEM165, ALDH1A2, NECAB3, ELOVL1, RIMS4, SNORD119, NRN1L, UBE2H, MIR1306, MAP3K6, MAPK8IP3, UBA1, MIR101-1, IGFBPL1, CYP27B1, MIR203B,
RPF2, KHDRBS3, MIR550B1, VSX1, TMEM50A, CNOT9, PPP1R3C, GPAA1, NELFB, CYC1, MIR92A1, GPR62, VSX2, RANBP6, GHRLOS, MIR1226, H2BC20P, SELENOS, SMARCC1, RDH5, RPL34, WDR90, MRS2, GPN2, SCARNA4,
TTC33, TGFBR1, SNORA68, PGAM1, LMBR1L, PPIL4, SCARNA15, NEK10, ELFN2, CORO1C, SNORA67, CRIPAK, TCF25, SNORD103B, SEC23IP, TP53INP2, NECTIN1, COX19, POLK, H2AC6, EIF3M, RPL10A, DHRS4, SLC12A4, PANK4,
VAV2, IMPDH2, MIR1307, ARF3, GADD45A, RAPGEFL1, TBC1D3, SNHG1, TERF2, RSRC2, GSX2, MARCHF6, SNORA64, SEMA5B, RETREG2, RAD23A, CBR1, XPR1, HMOX1, TAB2, MIR4700, ACTG2, MIR3913-2, LINC00472, CNNM2,
SIX6, S100A4, TOGARAM1, MED17, THAP4, H2AJ, SF3A2, INIP, DYNC1I2, GADD45G, THY1, TCERG1, ZNF354C, TMEM158, XRRA1, ATG16L2, GGTA1P, SLC30A3, CSGALNACT2, DPYSL4, GSTZ1, IRF2BP1, MARF1, OGFR, THUMPD1,
SNORD114-17, VPS33B, NR1H2, ICE1, NAA25, LRFN4, RASAL2, MTCL2, TIGD4, ELMO3, TBC1D10B, TYRO3P, TOPORS, CASKIN1, TNK2, HDAC2, SETD1B, TMEM184C, A1BG, PCNX3, IP6K3, ADIRF, CBL, SMIM5, JAG2,
MIR4426, TSSK3, PAQR4, CDH23, NT5C1A, DEAF1, DBNL, C1orf50, ASIC4, TMEM60, NCAPG, TMX2-CTNND1, IGSF6, MIR4284, TOMM34, VRK3, MIR3131, LOC100507156, ZFPM1, ALG2, MIR1229, LOC63930, ZRANB2, DLK2, MTRF1L,
FAM174C, VGF, EMSY, PLPP1, C1QTNF7, LIN28A, FEN1, C5orf22, MORC4, MIR190A, NUFIP1, SNORA69, RNF25, DPF2, MIR3920, MED27, TMEM179B, DAP3, SF3B6, ATP6V0A1, RUBCN, PHYKPL, L3HYPDH, MIA3, DCAF13,
MRPL40, PAAF1, LOC100134368, SNRPD3, ADAM19, RABEP2, MKX, PPID, C2orf76, CIRBP-AS1, MIR4730, EIF3I, INAFM1, NRAD1, LMO1, CRB2, PDX1, MRPL57, SOX8, SPAG9, JUNB, CALM1, ELP5, DHX29, CHST13,
MFRP, SNORD82, ENDOG, GOT2, PSMA2, EAF1, CTNNAL1, PAPLN, RCE1, RSBN1L, YPEL5, USP19, SLC35G6, FXR2, GAL3ST2, MED4, HIRA, SNORD92, ARFIP2, TRMU, INA, ALDOC, NGFR, MXRA5, MADD,
CNTROB, PNPLA7, NECAP1, TIPARP, SSNA1, SNIP1, NAP1L4, YARS1, MIR23AHG, PFKL, GJC2, FOXB2, CLUH, TICAM1, SERBP1, KCTD6, TLN1, TRMT61A, ZCCHC3, PTCD3, PLCG1, LOC653486, GMNN, UAP1L1, MRPS35,
SNHG7, SNORD50A, LRRC27, SNORD75, TAF1, COX7A2L, SNORD22, DOCK1, ME2, ZNF8, LINC00235, SLC22A31, CTR9, HS3ST2, P2RY11, BICDL1, H2AC25, PROM1, PSRC1, DOK7, SNORD114-14, MIR4769, KCNC4, AOC2, HBM,
KLF2, POLR2L, MCM4, ODR4, SDC3, SHPRH, STIP1, APPL1, EIF5A2, ATXN10, SRSF5, JAKMIP1, FOXF2, SERINC4, NCBP2, ERVFRD-1, CELF6, WDR82, ZNF574, NKX2-3, TSTD2, AAMDC, FTL, GABARAPL1, UBE2G1,
RPS28, DUSP15, ATRN, ACOT7, SCAMP5, COL27A1, MIR4800, LIN7C, CROCCP2, TUB, TXNIP, DALRD3, DUS4L, SNORD101, ASB6, MIR1225, OXA1L, DAPK3, PTGDR, SRRT, PMS1, C8orf44, METTL6, CEP170, FYTTD1,
RPS27, CDH15, MAP3K14, ZRANB3, KIAA0232, ZBTB45, RASSF5, DDX5, KCNK17, NUP98, MRPL17, ADAMTSL2, PRH1-PRR4, TMA7, PTGDS, ADAMTS7, SLC25A5, POLH, MFSD12, BAP1, SNORD36C, H4C11, SNORD18C, PDP1, CCNH,
DNAJC5, CES2, S100PBP, SNORA61, EPB41L4A-AS1, RPS10, SNORD33, ZMIZ2, SIX1, AIFM3, DNAJC11, RASL10B, TPR, PSD2, DGCR8, DRD4, MED19, NRBP1, SPRN, ACAT1, LONP2, SEL1L, DANCR, TYW5, RNPS1,
TRIL, SLC39A14, NKX6-1, H2BC4, IMP3, COL12A1, TBC1D4, TBR1, RPS10-NUDT3, MXD3, FLJ22184, TTC9B, PMS2P3, TRIM67, RCAN1, ORAI3, HES6, TMEM198, POLR3E, EHD2, NUP155, FNIP2, KCNK3, ACTG1, SNORD73A,
CEACAM8, RBM15B, MIR1279, ESPL1, NEFL, ASB3, ATP8A1, NXT1, BASP1, CERT1, LARS1, SNORA26, FXYD6-FXYD2, MIR3913-1, ALPL, HSH2D, HEATR5B, MAIP1, ZNF197, EFTUD2, CCDC107, PDLIM4, CEP76, IRGQ, CHRNA3,
ANGPTL4, SNORD18B, LRCH4, BHLHE23, SNORA40, FBXO3, VPS26C, EPC2, CAPN7, NOLC1, ANKMY2, ALOXE3, SNORD59A, DEPP1, GLOD4, PRMT1, MCIDAS, MXRA7, FXYD6, DCAF16, TXNDC15, PALM2AKAP2, KCTD5, CDC42EP1, RGCC,
PCDHGA11, PTCH1, ADD3, RPL23A, ACAD10, LRRC47, LINC00311, SLC12A2, PNPLA3, MIR21, SAMTOR, MLLT10P1, CALB2, RGP1, YTHDF3, TEKTIP1, ZNF251, GPR153, MIGA2, LRRC45, NME3, ARL6IP4, SULF2, DGKZ, NKTR,
PLIN3, SNORA14B, AP3B2, NUCB1, PLEKHD1, FBRS, PVALB, TEX261, TAOK1, RHOT2, IRS2, CUTA, CLDND1, ARHGAP45, NUTF2, RSL1D1, SNORD47, IRX2, AKAP13, LHX4, BLOC1S3, RPL10, LOC93622, SNORD18A, CACNB4,
MBD3, MIR4521, B9D1, SCARNA20, SF3B5, CAMK2N2, COXFA4, MIR4449, SKOR1, PPTC7, CRLF1, TRPM5, ABL1, CCNG1, AP5Z1, ARF5, GORASP2, FHOD1, SNORD15B, SHQ1, TOMM20, HRH3, TNFAIP2, YLPM1, BAIAP2,
AHNAK2, PPP1R1A, CNTFR, SLC35B3, SUMO1, GSTP1, LOC100128361, KIAA1586, AZIN1, MRPS7, SNORA63, PITPNM1, IFT140, SOX10, WDR3, FAM13B, PRKRA, XAB2, SNORD88A, PRDX3, ZFAND1, EIF3F, LRRC46, MIR637, CHRDL2,
H1-4, NFAT5, TMEM39B, LAPTM4B, TM9SF2, THRAP3, SCRT1, ZNF252P, PHF7, LMTK1, SPINDOC, TCFL5, XPA, SNORA28, HMGCR, LCMT2, PLK2, RBM25, INPP5J, PRMT8, TXNL4B, COL4A1, SNORD83B, KAT6A, TMEM80,
NOC4L, CYCSP52, PNPLA5, NCBP1, DNMT3B, TRIM4, SKA3, GNL2, FAAP100, PRTN3, RHBDL3, SDHAF1, EYA3, WDR59, EGR4, SNORA48, SEMA6A, SNORD42A, VAX2, PBDC1, PTGER1, DENND4A, MED10, MED6, GJB2,
DCLRE1C, RPS25, TSC22D2, INHBB, CLMN, DUSP12, CRTC2, IMMT, SLC2A13, DNAJB1, MIR326, CHIC2, ANKDD1A, CNOT11, SNORA70, RPL36AL, NCKAP5L, KLHL28, MRPL43, SLC22A13, HAUS8, MIR4721, RICTOR, ZHX1-C8orf76, ISCA2,
DNPEP, TMX2, DHFR, BICD1, BTN2A1, DNAAF5, PDXP, LINC00852, SNORA71C, CRMP1, P3H1, SNORD27, TIMM13, TTC31, GDAP1, COMMD5, PSMD1, BUD31, TIMM17A, EPS15L1, SMARCD1, SNORD16, MYH11, PAXX, HRAS,
SEC22C, GLYR1, SECISBP2, RNF4, ARRDC1, MIR548AC, MIR504, ZXDC, SLC33A1, SIK2, ZC3H18, RIPOR2, HOXB5, TUBB2B, CPNE5, ATP5IF1, MRPS12, COL16A1, DLX3, NDUFA7, SNRPB2, ATP6AP2, LOC155060, UROS, LONP1,
NTMT1, C1QTNF4, SYVN1, SNORD4A, CBFB, TMEM63B, SYNDIG1L, CRISPLD2, DDX49, CIDEA, TATDN1, BRPF1, ZNF841, CLK2, ABCA11P, GNG5, AVPI1, SIK3, H2AC18, FAM78A, LTK, NAV2, RNASEH2C, PLEC, LHX5,
SNORA11B, SELENOW, CPD, RPL35A, GALNT12, ETV3, ELOVL4, ZNF627, UFSP1, RNF19B, SOX14, LTBP3, ZNF703, MIR7-3HG, CALCA, SNORD50B, SNORA10, ATXN7L1, SNORA62, H2AX, CEP57, SGPP1, NTSR1, FTSJ3, RASL12,
CNOT6, LHX2, ARL4D, WDR74, GPS1, OTP, COL4A2, LOC727710, PCYOX1, TSPYL1, ZFYVE1, FAS-AS1, CEP192, TRAPPC14, GABBR2, UBXN1, FNBP4, C11orf68, PPAN, PHLDA2, PREP, LDHA, TTC19, ZNF511, FAM193A,
CEMP1, NDUFAF3, SERTAD3, TUBGCP2, FYRD1, STARD7, ACAD11, SDCBP2, PNOC, STK17B, MTHFR, DUSP28, NUDC, ORC5, YOD1, ARL6IP1, SRSF7, SLC2A4, ID2, DDX46, SNORD35B, SLC25A5-AS1, FAM117A, IQGAP1, SNORD1A,
MIR663A, KLHDC7B, PSMD2, IKBIP, MIR4779, KIAA0753, STK11, PRPH, MAN2C1, MLEC, PPP3CC, SELENOH, SLC61A1, ATP11A, HOXA6, ATP5MJ, TSSC4, GPALPP1, ZNF767P, MIR3064, SNORD30, NHERF1, VAMP2, MIR374A, NOTUM,
PPP1R37, LOC100130880, NBPF15, MIR4727, MIR19B1, LINC00319, AMH, RPL15, CPT1B, EIF1, HOXA9, TMC8, FBXO42, SNRPE, PCBP1, TGFB1I1, OVOL1, TRAPPC4, PHF23, YES1, IRX5, ZBTB6, NGRN, SREBF1, TRPS1,
ZNF394, DRG1, EXOC8, MIR550A1, OLIG2, CORO2A, LIPG, MLLT6, CNPPD1, KCTD2, GPRIN1, ZYG11B, MIMS2, DHRS1, HOTAIR, RPL32P3, CSTB, EMC3, THAP7, CMTM1, MIR139, LOC143666, RPL7, TSPAN14, NEDD4L,
MX2, MT2A, MRPL14, KIAA0319L, WBP1L, VPS9D1, PTPN11, FSTL3, VEZF1, GPR12, SNORD59B, UTP11, MIR671, MED22, SNORD114-15, CTDNEP1, SHARPIN, INSYN1, JRK, SRSF6, CMTM2, SNORD31, ZBTB43, CDAN1, PUSL1,
MAP4K1, ST6GALNAC4, AQP1, NUDT21, FBXO24, SLCO4A1, DYNC1LI2, LOC100128531, RMRP, OGFOD1, ADHFE1, MIR636, DPYSL5, HCN2, SLC25A32, POU3F2, COPE, TSR1, FXYD5, MIR1249, BEGAIN, NDEL1, CHMP1B, UBXN4, LRRK1,
TUBA1B, RBP5, SNORD110, SNORD113-1, TUBA8, DUS3L, SUMO1P3, TRAF7, TINAGL1, EXOSC6, SLC25A51, MBD2, SNORA71B, SPATA2L, PSMD8, ERLEC1, RTRAF, AFTPH, PPP6R1, TBC1D9B, NR2E1, CDC42SE1, PHLPP2, PSMC1, PDXK,
STAU1, ADCY9, PTGES2, CAMK2B, POMT2, INSR, DERL1, KLLN, PRPF3, MAFF, DOCK7, PSME2, AKIRIN1, CDK14, TMC6, SEPTIN7, CANT1, ZNF473, ANKS1A, COX5A, PRDM4, PITRM1, FREY1, SNORD114-16, RABAC1,
KBTBD11, PEDS1, SLC17A5, HYPK, EEPD1, AFG2B, TRIM47, IQCN, SPEN-AS1, PODXL2, NXF1, LUZP6, SEC14L2, ZNFX1, RPL7A, EXOC3, DKC1, TUFT1, AP1M1, IFNAR1, PGAP6, MIR1181, SPTAN1, FZD2, TREX1,
PCDHGC4, DUSP10, PEA15, COP1, F2RL1, ANKRD19P, UBA52, GARIN5A, SNAPC5, LINC02693, EEIG2, ZSWIM8, SPTBN1, CEBPD, CHCHD2, RPL17-C18orf32, PYM1, ATF5, ATG4D, SRSF2, CCN2, DMXL2, OTUD4, CPNE4, SNORD117,
SNORA44, ANXA5, MECOM, OSR2, TMEFF2, HPS6, MYL12B, MIB1, MIR3656, SNORA81, ZNF622, HIKESHI, ZC3H14, ATP5F1E, ERP29, SNORA71A, SIAH3, PPRC1, RASGRP2, SNTA1, UROD, SPOP, TMEM132E, FZD5, MIR26B,
RUNDC3A, SYTL2

Set: H4K20me1_fibroblast of dermis_hg19_1
